Transcription factor: nhr-177 (NR LBD domain-containing protein) (part 1 of 3)
Species: Caenorhabditis elegans
Database: TF2DNA, genes with a predicted binding site upstream

Predicted targets (7035):
21ur-10032, 21ur-10109, 21ur-11429, 21ur-12337, 21ur-12508, 21ur-13277, 21ur-14652, 21ur-14916, 21ur-14945, 21ur-15639, 21ur-181, 21ur-9334, aagr-2, aagr-4, aak-1, aak-2, aakb-1, aakb-2, aakg-1, aakg-5, aap-1, aars-2, aass-1, aat-1, aat-3,
aat-6, aatf-1, abce-1, abcf-2, abch-1, abcx-1, abf-1, abf-4, abhd-11.1, abhd-14, abhd-5.2, abi-1, abt-2, abt-5, abt-6, abts-1, abts-3, abu-6, acaa-2, acd-2, acdh-11, acdh-9, ace-2, acer-1, acl-1,
acl-13, acl-2, acl-5, acl-6, acl-7, acl-8, acox-1.2, acox-1.3, acox-1.4, acox-1.5, acp-1, acp-3, acr-14, acr-20, acr-21, acr-3, acs-1, acs-11, acs-13, acs-18, acs-2, acs-20, acs-23, acs-25, acs-3,
acs-7, acsd-1, act-2, act-4, acy-3, adal-1, adbp-2, adpr-1, adr-2, ads-1, adt-2, adt-3, aex-2, aexr-3, aff-1, afmd-1, afmd-2, age-1, agr-1, AH9.1, AH9.4, aha-1, ahr-1, ahsa-1, aipl-1,
ajm-1, aka-1, akap-17A, akir-1, aldo-1, aldo-2, alg-2, algn-1, algn-10, algn-11, algn-14, algn-3, algn-7, alh-11, alh-3, alh-6, alh-7, alh-8, allo-1, alr-1, alx-1, aly-2, amph-1, amt-1, amt-2,
amt-4, angl-1, ani-1, anmt-1, anmt-2, anmt-3, anoh-1, anp-1, ant-1.2, aos-1, apc-10, apc-11, apc-2, apd-3, ape-1, aph-1, apl-1, apm-1, app-1, appg-2, aptf-3, apy-1, aqp-10, aqp-4, arc-1,
ard-1, arf-1, arf-5, ari-1.1, ari-1.2, ari-1.3, ari-1.4, arl-13, arl-3, arp-11, arrd-14, arrd-15, arrd-22, arrd-28, arrd-4, arrd-6, arrd-9, arx-2, arx-3, arx-6, arx-7, asah-1, asah-2, asb-2, asd-1,
asd-2, ash-2, asm-3, asna-1, asns-1, asp-12, asp-13, asp-15, asps-1, atad-3, atat-2, atf-6, atf-7, atfs-1, atg-10, atg-13, atg-16.2, atg-18, atg-3, atg-4.1, atg-4.2, atg-7, atgp-2, atln-1, atln-2,
atm-1, atp-1, atp-3, atp-4, atp-5, attf-4, attf-6, ave-1, axl-1, B0001.2, B0001.5, B0001.7, B0001.8, B0019.2, B0024.11, B0034.5, B0035.13, B0035.21, B0041.5, B0205.1, B0205.13, B0205.4, B0205.5, B0205.9, B0207.9,
B0218.7, B0222.5, B0228.9, B0238.13, B0244.4, B0250.5, B0250.7, B0250.8, B0261.6, B0261.8, B0261.9, B0280.11, B0280.17, B0280.2, B0280.7, B0281.4, B0281.6, B0285.3, B0302.2, B0334.13, B0336.12, B0336.13, B0336.7, B0361.11, B0361.3,
B0379.1, B0393.8, B0393.9, B0403.3, B0403.5, B0410.3, B0416.3, B0432.11, B0457.2, B0457.4, B0495.7, B0496.2, B0507.15, B0507.8, B0511.11, B0511.12, B0511.17, B0546.4, B0546.5, B0554.2, B0554.3, B0554.4, B0554.7, B0563.6, B0563.7,
B0563.8, baf-1, bag-1, bah-2, BAH-4, basl-1, bath-1, bath-13, bath-19, bath-20, bath-21, bath-25, bath-26, bath-27, bath-29, bath-36, bath-37, bath-38, bath-43, bath-5, bath-7, bath-9, baz-2, bbs-1, bbs-2,
bbs-5, bca-2, bcas-2, bcat-1, bcc-1, bcl-11, bcmo-2, bcs-1, BE10.4, bed-3, ben-1, best-11, best-16, best-17, best-19, best-20, best-23, best-25, best-26, best-3, best-5, best-8, bgal-2, bgnt-1.1, bgnt-1.2,
bgnt-1.3, bir-1, bir-2, bli-1, bli-2, bli-5, blos-1, blos-2, blos-7, blos-8, bltp-2, bmy-1, bnc-1, bpnt-1, bra-1, brd-1, bris-1, bro-1, brp-1, btb-10, btb-11, btb-16, btb-19, btb-2, btb-20,
btb-21, btb-4, btb-5, btf-1, bud-31, bus-12, bus-18, bus-4, bus-6, C01A2.2, C01A2.6, C01A2.9, C01B10.11, C01B4.7, C01B4.8, C01B7.3, C01B7.5, C01B7.7, C01B9.1, C01C4.2, C01F1.5, C01F1.6, C01F6.14, C01G10.4, C01G10.5,
C01G10.7, C01G12.3, C01G12.9, C01G5.3, C01G5.4, C01G5.5, C01G6.3, C01G8.1, C01H6.4, C01H6.8, C02B10.4, C02B8.12, C02B8.7, C02D5.2, C02E7.6, C02F12.5, C02F12.8, C02F4.4, C02F4.5, C02F5.2, C02F5.3, C03A3.3, C03A7.12, C03B1.3, C03B1.5,
C03B8.3, C03C10.7, C03C10.9, C03D6.1, C03E10.1, C03E10.3, C03G6.17, C03G6.6, C03H5.5, C04A11.2, C04A11.5, C04B4.1, C04B4.6, C04C3.14, C04C3.4, C04E12.4, C04E7.1, C04E7.5, C04F12.16, C04F12.8, C04F5.2, C04F5.8, C04F5.9, C04G2.5, C04G6.4,
C04G6.6, C04H5.1, C05A9.2, C05B5.11, C05B5.17, C05C12.1, C05C8.1, C05C8.5, C05C9.2, C05C9.3, C05D11.1, C05D11.13, C05D11.5, C05D12.5, C05D9.3, C05D9.9, C05E11.2, C05E11.6, C05E4.12, C05E4.7, C05G5.3, C05G5.5, C06A1.3, C06A1.6, C06A1.7,
C06A5.10, C06A5.8, C06A6.4, C06A6.7, C06A8.6, C06B8.11, C06C6.8, C06C6.9, C06E1.1, C06E1.9, C06E2.1, C06E4.1, C06E4.4, C06E4.6, C06E7.4, C06E8.5, C06G4.4, C06G4.6, C06H2.7, C06H5.8, C07A9.10, C07A9.13, C07A9.9, C07B5.8, C07D10.5,
C07D8.5, C07D8.6, C07E3.9, C07F11.2, C07G1.6, C07G1.7, C07H6.2, C07H6.9, C08E3.1, C08E3.14, C08E8.1, C08E8.10, C08E8.5, C08E8.6, C08E8.9, C08F1.8, C08F11.10, C08F11.13, C08F11.17, C08F11.3, C08F11.7, C08F8.15, C08F8.2, C08F8.3, C08F8.9,
C08G5.1, C08G5.6, C08G5.7, C08H9.15, C09B8.3, C09E7.5, C09E7.7, C09E7.9, C09F9.2, C09G5.7, C09G9.8, C09H10.5, C09H10.9, C10A4.1, C10A4.10, C10A4.7, C10B5.1, C10C5.3, C10C5.4, C10C5.5, C10C6.7, C10E2.1, C10E2.2, C10G11.6, C10G8.4,
C11D2.3, C11D2.4, C11D2.7, C11E4.6, C12D12.4, C12D8.21, C13A10.1, C13A2.11, C13A2.12, C13A2.3, C13A2.4, C13A2.7, C13G3.1, C14A11.5, C14A4.6, C14A4.9, C14A6.13, C14A6.3, C14A6.6, C14B1.7, C14B9.2, C14C10.2, C14C11.1, C14C6.13, C14C6.7,
C14E2.4, C15B12.9, C15C6.1, C15C6.2, C15C8.4, C15C8.5, C15F1.5, C15H7.4, C15H9.11, C15H9.9, C16A11.10, C16A11.3, C16A3.2, C16B8.4, C16C10.13, C16C10.4, C16C4.1, C16C8.12, C16C8.22, C16C8.4, C16C8.8, C16C8.9, C16D6.3, C16D9.5, C16D9.8,
C16E9.2, C17A2.3, C17A2.4, C17A2.7, C17B7.14, C17B7.4, C17B7.5, C17C3.24, C17D12.5, C17E4.19, C17E4.2, C17E4.20, C17E7.12, C17E7.13, C17F4.12, C17F4.2, C17F4.8, C17G1.14, C17G10.3, C17G10.6, C17H11.2, C17H11.5, C17H11.6, C17H12.2, C17H12.8,
C18A11.1, C18A11.4, C18B2.4, C18B2.5, C18C4.5, C18D11.7, C18D11.9, C18E3.4, C18E9.8, C18F10.9, C18G1.8, C18G1.9, C18H2.3, C18H2.4, C18H2.5, C18H7.4, C18H9.5, C23F12.4, C23G10.1, C23G10.5, C23H5.11, C23H5.8, C24A11.2, C24A11.5, C24A3.1,
C24A3.2, C24A3.9, C24A8.6, C24B9.3, C24D10.2, C24H11.5, C24H12.12, C24H12.2, C24H12.7, C25A1.15, C25A1.16, C25A11.10, C25A11.2, C25A8.1, C25A8.5, C25D7.5, C25D7.9, C25E10.12, C25E10.13, C25E10.16, C25F6.6, C25F6.8, C25F9.11, C25F9.14, C25F9.15,
C25F9.4, C25F9.5, C25G4.2, C25G4.3, C25H3.1, C25H3.14, C25H3.3, C26B2.2, C26B2.5, C26B9.1, C26B9.2, C26B9.7, C26C6.6, C26C6.8, C26D10.3, C26D10.4, C26E1.1, C26E6.1, C26F1.1, C26G2.2, C26H9A.3, C27A12.4, C27A2.12, C27A2.8, C27A7.5,
C27B7.2, C27B7.7, C27C12.1, C27C12.3, C27C12.4, C27C7.7, C27D6.1, C27D8.1, C27D9.1, C27D9.2, C27F2.10, C27F2.6, C27F2.7, C27F2.9, C27H5.2, C28A5.1, C28C12.12, C28D4.8, C28F5.4, C28G1.10, C28H8.3, C29A12.1, C29A12.6, C29F3.7, C29F4.3,
C29F5.1, C29F5.8, C29F7.2, C29F7.3, C29F9.5, C29H12.6, C30A5.10, C30B5.6, C30E1.3, C30F12.2, C30F12.5, C30F8.3, C30G12.1, C30G12.4, C30G12.6, C30G7.5, C30H6.9, C31B8.1, C31C9.7, C31E10.4, C31E10.5, C31E10.6, C31G12.3, C31G12.4, C31H1.7,
C31H5.1, C32D5.11, C32D5.4, C32E12.4, C32E8.4, C32F10.8, C33A11.2, C33A12.4, C33B4.2, C33C12.1, C33C12.10, C33D3.3, C33D3.4, C33D9.10, C33D9.13, C33D9.3, C33D9.6, C33D9.8, C33E10.10, C33E10.6, C33F10.4, C33F10.8, C34B2.3, C34B2.4, C34B4.3,
C34B4.4, C34C12.7, C34C12.9, C34C6.10, C34C6.2, C34C6.9, C34D4.3, C34F11.1, C34F11.5, C34F11.8, C34F6.5, C34F6.9, C34H4.1, C35A11.4, C35A5.3, C35B1.2, C35D10.10, C35D10.12, C35D10.5, C35D10.6, C35D10.7, C35E7.11, C35E7.5, C35E7.7, C35E7.9,
C36A4.4, C36B1.11, C36B1.13, C36B7.2, C36B7.6, C36C5.12, C36C5.15, C36E8.4, C36E8.6, C37H5.5, C38C3.3, C38C3.7, C38C6.3, C38D4.7, C38D9.13, C38D9.2, C38H2.2, C38H2.3, C39B10.1, C39B5.14, C39D10.7, C39D10.8, C39E9.12, C39E9.8, C39F7.5,
C40A11.2, C40A11.7, C40A11.8, C40H1.2, C40H1.9, C41D11.3, C41D11.9, C41D7.1, C41G6.12, C41G6.13, C41G7.8, C41H7.2, C42C1.12, C42D8.1, C43E11.12, C43E11.5, C43E11.9, C43F9.4, C43H6.4, C43H6.6, C44B12.6, C44B9.2, C44B9.3, C44C10.10, C44C10.15,
C44C10.5, C44C10.7, C44C10.9, C44H9.5, C44H9.6, C45B11.2, C45E1.5, C45G3.4, C45G9.11, C45G9.14, C45G9.2, C45G9.4, C45G9.8, C45G9.9, C46A5.4, C46A5.6, C46C2.5, C46C2.7, C46E10.1, C46E10.8, C46E10.9, C46F11.5, C46F11.6, C46G7.1, C46G7.5,
C46H11.7, C46H3.1, C46H3.2, C47B2.2, C47D12.2, C47E12.10, C47E12.11, C47E12.12, C47E12.13, C47E8.11, C47E8.9, C47F8.3, C47F8.5, C47F8.7, C47G2.3, C47G2.4, C47G2.8, C48B4.10, C48B4.11, C48B4.7, C48B4.8, C48B4.9, C48B6.9, C48E7.1, C48E7.7,
C49A1.10, C49A9.10, C49A9.2, C49C3.15, C49C3.20, C49C3.6, C49C3.7, C49C3.8, C49C8.2, C49C8.3, C49F5.6, C49G7.1, C49G7.6, C50A2.7, C50B6.3, C50B8.4, C50B8.5, C50C3.19, C50D2.10, C50D2.2, C50E10.2, C50E3.13, C50E3.6, C50F2.4, C50F2.7,
C50F4.10, C50F4.12, C50F4.6, C50F4.8, C50F4.9, C50F7.3, C50F7.5, C50F7.9, C50H11.13, C50H2.7, C51E3.10, C52A11.5, C52B11.5, C52B9.10, C53A3.3, C53A5.11, C53A5.13, C53A5.16, C53B4.3, C53B7.2, C53C11.1, C53C7.3, C53D5.1, C53D5.5, C53D6.8,
C53H9.2, C54C8.4, C54D1.7, C54D10.10, C54D10.3, C54E10.11, C54E4.4, C54F6.12, C54G10.1, C54G4.2, C54G4.3, C54G4.5, C54G4.7, C54G6.2, C54G6.3, C54H2.4, C55A1.1, C55B7.10, C55C3.3, C55C3.4, C56C10.9, C56E10.3, C56G2.15, C56G2.4, C56G2.5,
C56G2.9, caap-1, cacn-1, cah-4, cah-6, cal-2, cal-5, cal-6, calf-1, calu-1, calu-2, cam-1, camt-1, cap-1, cars-1, cas-1, casc-3, cat-6, catp-5, cav-2, cblc-1, CC8.1, CC8.3, cca-1, ccar-1,
ccb-2, ccch-1, ccct-1, ccdc-149, ccdc-47, ccdc-55, ccep-135, ccep-97, ccf-1, ccg-1, ccnk-1, ccpp-6, cct-2, cct-5, cct-6, cct-7, ccz-1, CD4.11, CD4.8, cdc-25.3, cdc-37, cdc-48.3, cdc-5L, cdd-2, cdh-10,
cdh-8, cdk-12, cdk-14, cdk-2, cdka-1, cdl-1, cdr-4, cdt-1, CE7X_3.1, cebp-2, cec-10, cec-3, cec-4, cec-6, cec-8, ced-1, ced-10, ced-3, ced-4, ced-7, ced-8, ced-9, cee-1, ceh-1, ceh-14,
ceh-17, ceh-18, ceh-19, ceh-22, ceh-27, ceh-34, ceh-36, ceh-39, ceh-43, ceh-49, ceh-6, ceh-62, ceh-74, ceh-8, ceh-81, ceh-82, ceh-87, ceh-9, ceh-99, cel-1, ces-1, cest-1.1, cest-13, cest-15, cest-16,
cest-2.1, cest-2.3, cest-24, cest-25, cest-27, cest-3, cest-30, cest-33, cest-5.2, cest-9.1, cest-9.2, cey-1, cey-2, cey-4, cfap-36, cfp-1, cfz-2, cgh-1, cgr-1, chat-1, chch-3, che-11, che-13, che-14, chil-1,
chil-13, chil-16, chil-21, chil-24, chil-25, chil-3, chil-4, chil-5, chil-6, chin-1, chk-1, chkr-2, chl-1, chp-1, chs-1, chst-1, cht-1, cht-2, chtb-3, chtl-1, chw-1, ciao-1, ciao-2B, cic-1, cids-2,
cif-1, cin-4, cip-2A, cisd-1, cit-1.2, citk-1, ckb-2, ckb-4, cku-70, cku-80, cky-1, clc-17, clc-24, clc-30, clc-33, clc-6, clc-7, cld-9, cle-1, clec-1, clec-103, clec-105, clec-107, clec-11, clec-110,
clec-111, clec-113, clec-116, clec-117, clec-118, clec-120, clec-124, clec-134, clec-136, clec-139, clec-144, clec-146, clec-150, clec-153, clec-158, clec-159, clec-160, clec-161, clec-164, clec-169, clec-170, clec-182, clec-183, clec-190, clec-191,
clec-204, clec-205, clec-207, clec-210, clec-211, clec-212, clec-216, clec-218, clec-221, clec-233, clec-239, clec-241, clec-243, clec-245, clec-246, clec-248, clec-249, clec-251, clec-252, clec-254, clec-261, clec-264, clec-28, clec-38, clec-41,
clec-44, clec-54, clec-6, clec-61, clec-65, clec-69, clec-7, clec-76, clec-77, clec-79, clec-8, clec-83, clec-87, clec-9, clec-91, clec-99, clh-1, clh-2, clh-3, clh-6, clhm-1, clik-1, clk-2, cln-3.2, clpr-1,
clr-1, cls-1, cls-2, cls-3, clsp-1, clu-1, cmk-1, cmt-1, cnc-1, cnc-11, cnc-3, cnc-9, cnnm-1, cnnm-3, cnp-3, coa-4, coa-5, cogc-1, cogc-2, cogc-4, col-10, col-101, col-105, col-108, col-111,
col-118, col-12, col-13, col-133, col-14, col-141, col-143, col-146, col-147, col-148, col-151, col-153, col-156, col-157, col-159, col-161, col-171, col-172, col-177, col-180, col-181, col-183, col-35, col-37, col-38,
col-41, col-42, col-46, col-47, col-51, col-65, col-7, col-71, col-79, col-81, col-84, col-85, col-9, col-91, col-92, col-93, col-94, col-96, col-97, col-98, col-99, comt-2, comt-5, copb-1, copd-1,
cope-1, coq-1, coq-4, coq-8, cor-1, cox-10, cox-11, cox-14, cox-17, cox-5A, cpf-1, cpg-1, cpg-18, cpg-22, cpg-23, cpg-4, cpn-1, cpn-2, cpn-3, cpna-2, cpna-3, cpna-5, cpr-3, cpt-1, cpt-5,
cpt-6, cpx-1, crb-1, crb-3, crld-1, crml-1, crn-1, crn-4, crn-5, crn-7, cror-2, crt-1, crtc-1, csa-1, csb-1, csc-1, csk-1, csn-1, csn-2, csn-3, csp-1, csr-1, cst-2, cTel55X.1, cth-2,
ctl-3, ctns-1, ctsa-1.1, ctsa-2, cul-1, cul-3, cup-14, cup-15, cup-16, cup-5, cus-2, cutl-1, cutl-10, cutl-11, cutl-12, cutl-13, cutl-14, cutl-15, cutl-16, cutl-25, cutl-27, cutl-29, cutl-3, cutl-6, cutl-8,
cwc-15, cwn-1, cwn-2, cwp-5, cya-2, cyc-1, cyc-2.1, cyh-1, cyk-1, cyk-3, cyn-1, cyn-11, cyn-12, cyn-15, cyn-17, cyn-7, cyn-9, cyp-13A2, cyp-13A7, cyp-13B1, cyp-14A1, cyp-14A3, cyp-14A5, cyp-25A2, cyp-25A6,
cyp-31A3, cyp-31A5, cyp-33A1, cyp-33C1, cyp-33C11, cyp-33C3, cyp-33C8, cyp-33D3, cyp-35A1, cyp-35A2, cyp-35A3, cyp-35C1, cyp-36A1, cysl-2, cysl-3, cytb-5.2, czw-1, D1007.3, D1007.9, D1014.2, D1022.3, D1022.4, D1044.1, D1046.16, D1046.2,
D1053.3, D1053.4, D1054.1, D1054.18, D1054.3, D1065.3, D1069.3, D1079.1, D1081.6, D1086.10, D1086.3, D1086.7, D2005.3, D2007.3, D2023.1, D2023.4, D2024.4, D2030.3, D2045.9, D2062.13, D2085.7, D2096.11, D2096.13, daam-1, dach-1,
dad-1, daf-16, daf-18, daf-19, daf-2, daf-3, daf-4, daf-41, daf-5, dao-4, dap-3, dapk-1, dbd-10, dbd-11, dbd-12, dbd-13, dbd-19, dbd-3, dbd-8, dbn-1, DC2.5, dcaf-13, dcap-1, dcn-1, dcp-66,
dcr-1, dcs-1, dct-10, dct-12, dct-16, ddi-1, ddl-1, ddl-2, ddn-2, ddo-2, ddp-1, ddx-17, ddx-19, ddx-35, ddx-46, decr-1.2, deg-3, degt-1, del-2, del-3, del-5, del-6, del-9, depd-5, deps-1,
der-2, dex-1, dgk-1, dgtr-1, DH11.5, dhc-3, dhcr-24, dhcr-7, dhgd-1, dhhc-10, dhhc-11, dhhc-12, dhhc-4, dhhc-7, dhhc-8, dhp-1, dhs-11, dhs-13, dhs-17, dhs-19, dhs-21, dhs-22, dhs-3, dhs-6, dhs-7,
dhsl-4, dib-1, did-2, dim-1, disl-2, div-1, dkf-2, dlat-1, dlat-2, dlc-1, dlc-2, dlc-3, dlc-5, dlc-6, dlhd-1, dlk-1, dlst-1, dma-1, dmd-10, dmd-6, dmsr-10, dmsr-2, dmsr-4, dmsr-6, dnbp-1,
dnc-1, dnc-5, dnc-6, dnj-12, dnj-18, dnj-19, dnj-20, dnj-22, dnj-24, dnj-25, dnj-29, dnj-4, dnj-5, dnpp-1, dock-11, dod-22, dod-23, dohh-1, dop-1, dop-3, dos-3, dot-1.1, dpf-4, dpf-6, dpf-7,
dpff-1, dph-1, dph-2, dph-6, dph-7, dpr-1, dpy-10, dpy-11, dpy-17, dpy-2, dpy-21, dpy-23, dpy-27, dpy-28, dpy-3, dpy-31, dpy-6, dpyd-1, drap-1, drd-10, drh-1, dro-1, drr-2, drsh-1, dsb-1,
dsb-2, dsb-3, dsc-1, dscc-1, dsh-1, dsl-1, dsl-4, dsl-6, dtmk-1, dus-2, dut-1, dxbp-1, dyc-1, dyci-1, dyf-11, dyf-17, dylt-1, dys-1, E01G4.6, E01G6.2, E02A10.3, E02C12.10, E02C12.6, E02H4.2, E02H4.4,
E02H4.6, E02H9.1, E02H9.3, E02H9.9, E03H12.5, E03H12.7, E03H12.9, E03H4.2, E04D5.4, E04F6.4, E04F6.6, eaf-1, eak-4, eak-6, ears-1, eas-1, eat-4, eat-5, ebp-3, ech-1.2, ech-3, ecps-1, ecps-2, edc-4, edg-1,
EEED8.13, EEED8.2, EEED8.3, eef-1A.1, eef-1B.1, eelo-2, efhd-1, efn-3, efr-3, efsc-1, egal-1, EGAP2.1, EGAP2.2, EGAP4.1, egas-1, egc-1, egc-2, egg-2, egg-3, egl-10, egl-13, egl-17, egl-18, egl-21, egl-27,
egl-30, egl-4, egl-46, egl-47, egl-6, ego-1, egrh-2, ehbp-1, ehs-1, eif-1, eif-2alpha, eif-2Balpha, eif-2beta, eif-2gamma, eif-3.C, eif-3.D, eif-3.E, eif-3.F, eif-3.G, eif-3.J, eif-3.K, ekl-1, ekl-4, ekl-5, ekl-6,
elac-2, elb-1, elks-1, ell-1, elli-1, elo-4, elo-7, elo-8, elof-1, elpc-2, emb-1, emb-27, emb-8, emc-1, emc-2, emc-3, eme-1, emr-1, endu-1, enee-1, enpl-1, ensa-1, ent-3, ent-7, enu-3.1,
enu-3.3, enu-3.4, enu-3.5, eol-1, eor-1, epg-2, epg-3, epg-4, epg-5, epg-6, epg-8, ephx-1, epic-1, epn-1, eppl-1, eps-8, eral-1, erd-2.1, erfa-1, erfa-3, ergi-2, eri-1, eri-5, eri-6, eri-7,
etfa-1, etfb-1, etfm-1, etfr-1, ets-10, evl-14, evl-18, evl-20, exc-12, exc-14, exc-4, exc-5, exo-1, exoc-7, exos-1, exos-3, exos-4.2, exos-7, exp-2, E_BE45912.2, F01D5.10, F01D5.8, F01F1.11, F01F1.14, F01G10.10,
F01G10.5, F01G12.18, F01G4.4, F02A9.7, F02C12.3, F02D8.9, F02E11.7, F02E9.5, F02E9.7, F07A11.1, F07A5.4, F07B10.7, F07B7.13, F07B7.14, F07B7.2, F07C3.16, F07C3.3, F07C3.9, F07C4.11, F07D3.3, F07F6.2, F07G11.2, F07H5.10, F08A7.1, F08A8.5,
F08B4.3, F08B6.1, F08D12.12, F08D12.3, F08F8.10, F08F8.7, F08G12.5, F08G2.4, F08G2.8, F08G5.3, F08H9.2, F09B12.3, F09C6.10, F09E10.5, F09E5.11, F09E5.7, F09F7.6, F09G2.8, F09G8.7, F10C2.5, F10D7.3, F10E7.11, F10E7.3, F10E9.1, F10E9.12,
F10E9.2, F10E9.3, F10E9.4, F10E9.5, F10E9.7, F10G2.7, F10G7.9, F10G8.1, F11A1.2, F11A10.6, F11A5.17, F11A5.5, F11A5.6, F11A6.15, F11C1.1, F11C1.7, F11C3.1, F11D11.4, F11D5.1, F11D5.6, F11D5.7, F11E6.4, F11G11.14, F11G11.5, F12A10.6,
F12A10.8, F12A10.9, F12D9.2, F12E12.12, F12E12.2, F12E12.6, F13A2.3, F13A2.4, F13A2.6, F13A2.9, F13B12.3, F13B12.7, F13B9.2, F13D11.3, F13D12.8, F13D2.1, F13E9.11, F13E9.13, F13E9.16, F13G3.10, F13H10.1, F13H10.6, F13H10.9, F13H8.12, F13H8.3,
F13H8.6, F14B6.2, F14B8.6, F14D2.14, F14D2.7, F14D7.1, F14D7.12, F14D7.18, F14D7.2, F14D7.6, F14D7.8, F14E5.8, F14F3.4, F14F9.2, F14F9.5, F14F9.8, F14H12.17, F14H12.2, F14H12.7, F15A4.2, F15B9.10, F15D3.5, F15D3.9, F15D4.4, F15D4.6,
F15E6.3, F15E6.5, F15E6.6, F15G9.1, F15G9.2, F15G9.3, F15G9.5, F15G9.6, F15H10.10, F16A11.1, F16B4.3, F16B4.6, F16F9.4, F16G10.10, F16G10.14, F16H6.9, F17A2.13, F17A2.4, F17A9.4, F17B5.8, F17C8.3, F17C8.9, F17E9.15, F17E9.3, F17E9.4,
F18A11.5, F18A12.2, F18A12.7, F18E2.15, F18E3.12, F18E3.13, F18E9.7, F18E9.8, F18G5.6, F19B10.4, F19B2.6, F19B6.1, F19C6.2, F19C6.3, F19C6.4, F19C7.4, F19F10.1, F19G12.1, F19G12.2, F19H6.6, F20B6.6, F20C5.7, F20D6.10, F20D6.11, F20D6.2,
F20E11.5, F20G2.2, F20G4.2, F20H11.1, F21A9.2, F21C10.10, F21C10.6, F21D5.5, F21D5.6, F21D5.7, F21D5.9, F21F3.6, F21G4.1, F21H7.3, F21H7.5, F22B3.10, F22B3.7, F22B5.6, F22D3.5, F22D6.8, F22D6.9, F22E12.1, F22E12.3, F22E5.2, F22E5.7,
F22F1.3, F22G12.4, F22H10.2, F22H10.5, F23B12.1, F23B2.7, F23C8.1, F23C8.11, F23C8.3, F23C8.7, F23C8.8, F23D12.11, F23D12.4, F23D12.8, F23F1.10, F23F1.5, F23F1.6, F23F12.12, F23F12.3, F23H11.7, F23H12.3, F23H12.5, F23H12.7, F25B3.4, F25B4.7,
F25B4.8, F25B5.3, F25B5.5, F25B5.6, F25D1.8, F25E2.2, F25E5.2, F25E5.8, F25F8.1, F25G6.8, F25G6.9, F25H2.4, F25H2.7, F25H5.7, F25H9.7, F26A1.4, F26B1.8, F26C11.1, F26D2.10, F26D2.15, F26D2.3, F26F12.4, F26F12.5, F26F2.7, F26F4.12,
F26F4.2, F26F4.8, F26G1.3, F26H11.4, F26H11.8, F26H9.5, F27B3.7, F27C1.1, F27C1.11, F27C8.3, F27D9.4, F27E5.8, F28A10.7, F28A10.8, F28B1.2, F28B1.3, F28B1.5, F28B3.1, F28B3.10, F28C10.1, F28C10.3, F28C6.10, F28D1.6, F28E10.1, F28E10.4,
F28F8.9, F28F9.2, F28G4.2, F28H6.4, F29A7.3, F29A7.6, F29B9.5, F29D10.1, F29D10.2, F29F11.20, F30A10.11, F30A10.15, F30A10.3, F30A10.9, F30H5.3, F31A3.3, F31A3.5, F31B9.4, F31D5.2, F31D5.6, F31E8.4, F31E9.6, F31F6.2, F31F6.3, F32A5.8,
F32B4.5, F32B5.2, F32B5.3, F32B5.7, F32D1.11, F32D1.3, F32D8.11, F32D8.3, F32D8.7, F32E10.8, F32E10.9, F32H2.12, F32H2.6, F33D11.1, F33D11.10, F33D11.7, F33D4.6, F33E11.3, F33E2.10, F33E2.6, F33H12.1, F33H12.7, F33H2.6, F34D10.3, F34D6.1,
F35A5.2, F35A5.8, F35B12.9, F35C5.1, F35C5.4, F35C8.8, F35C8.9, F35D11.1, F35D11.3, F35D11.4, F35E12.9, F35E2.1, F35E2.5, F35E8.9, F35F10.13, F35F10.14, F35F10.4, F35F10.6, F35F10.7, F35F11.2, F35G12.5, F35G2.1, F35G2.3, F35H10.10, F35H8.4,
F36A2.11, F36A2.14, F36A4.11, F36A4.4, F36D1.10, F36D1.5, F36D1.8, F36D1.9, F36D3.1, F36D3.5, F36D3.8, F36F2.1, F36F2.2, F36G3.1, F36G3.2, F36G3.3, F36H1.12, F36H12.9, F36H2.6, F36H5.10, F36H5.13, F36H5.14, F36H9.2, F37A4.1, F37A4.5,
F37A4.6, F37A8.1, F37A8.2, F37B12.3, F37B4.10, F37C12.10, F37C12.18, F37C4.5, F37C4.7, F37D6.4, F37F2.2, F38A6.5, F38B2.2, F38B2.6, F38B7.3, F38E1.6, F38E11.9, F38E9.1, F38H4.16, F39B2.3, F39B2.5, F39F10.4, F39F10.5, F40A3.3, F40A3.7,
F40E12.1, F40E12.2, F40E3.3, F40E3.7, F40F12.3, F40F8.1, F40F8.3, F40F9.3, F40G9.18, F40G9.19, F40G9.5, F40H6.2, F40H6.6, F41B5.1, F41B5.12, F41C3.11, F41C3.2, F41C3.6, F41C3.8, F41E6.15, F41E6.5, F41E6.8, F41E7.2, F41G3.19, F41G3.2,
F41G3.20, F41G4.8, F41H10.12, F41H10.9, F41H8.2, F42A8.1, F42A9.3, F42A9.8, F42C5.5, F42F12.14, F42G4.2, F42G4.5, F42G4.6, F42G8.8, F42H10.2, F42H10.6, F43C1.7, F43C11.5, F43C11.6, F43C9.1, F43D2.6, F43E12.1, F43E2.9, F43G6.10, F43G6.16,
F43G6.17, F43G6.4, F43G6.7, F43G9.13, F43G9.21, F43G9.4, F43G9.8, F43H9.3, F44B9.10, F44B9.8, F44D12.16, F44D12.19, F44D12.8, F44E2.10, F44E2.8, F44E5.15, F44E5.4, F44E5.5, F44E7.3, F44E7.5, F44F1.4, F44G4.1, F45C12.9, F45E10.2, F45E12.5,
F45E12.6, F45F2.10, F45F2.9, F45H10.2, F46A8.11, F46A8.5, F46A8.8, F46B3.1, F46B6.13, F46C3.6, F46C5.10, F46C5.2, F46C5.6, F46C8.1, F46E10.2, F46E10.3, F46F11.11, F46F2.3, F46F3.3, F46F5.1, F46F5.14, F46H5.4, F47B10.5, F47B3.2, F47B3.6,
F47B3.7, F47B7.5, F47B7.6, F47B8.1, F47B8.14, F47B8.2, F47B8.3, F47B8.5, F47C12.1, F47C12.11, F47C12.8, F47D12.3, F47D12.7, F47D12.9, F47D2.11, F47E1.2, F47F2.1, F47F2.3, F47G3.3, F47G4.4, F47G4.5, F47G9.4, F48B9.1, F48B9.3, F48C1.11,
F48C1.3, F48C1.6, F48E3.6, F48E8.2, F48F5.6, F48G7.12, F49B2.3, F49B2.7, F49C12.11, F49C12.15, F49C12.7, F49C12.9, F49C5.12, F49C5.9, F49D11.2, F49E11.7, F49E2.5, F49E8.7, F49F1.10, F49F1.14, F49F1.5, F49F1.8, F49H12.4, F49H6.5, F52A8.1,
F52B11.2, F52C12.6, F52C6.12, F52C6.14, F52C6.2, F52D10.2, F52E1.14, F52E1.17, F52E1.3, F52E1.5, F52E10.3, F52F12.9, F52G3.1, F52G3.5, F52H3.6, F53A2.1, F53A2.11, F53A2.3, F53A3.1, F53A9.3, F53B1.2, F53B1.8, F53B2.5, F53B2.8, F53B3.3
